adult fruitless aSP-e neuron
Drosophila melanogaster, Alliance of Genome Resources curated wild-type expression

Adult fruitless neuron with its soma in the anterior superior protocerebrum (Cachero et al., 2010). There is one of these cells per hemisphere (Cachero et al., 2010). It has terminals in the superior intermediate and medial protocerebrum (Cachero et al., 2010).

Identifier: FBbt:00110457
Synonyms: aSP-e neuron; fru-aSP-e
Parent terms: is a supraesophageal ganglion neuron; is a fruitless expressing neuron; is a adult CNS neuron

Genes expressed here (1):
- fru (fruitless): (adult stage, in situ reporter) PMID:20832311
